Organism: Homo sapiens
Source: Harmonizome dataset Reactome Pathways 2014
Set type: pathway

Genes (14):
- PCNA (proliferating cell nuclear antigen)
- POLD2 (DNA polymerase delta 2, accessory subunit)
- POLA1 (DNA polymerase alpha 1, catalytic subunit)
- POLD1 (DNA polymerase delta 1, catalytic subunit)
- POLD3 (DNA polymerase delta 3, accessory subunit)
- RFC2 (replication factor C subunit 2)
- POLD4 (DNA polymerase delta 4, accessory subunit)
- RFC1 (replication factor C subunit 1)
- RFC5 (replication factor C subunit 5)
- PRIM1 (DNA primase subunit 1)
- POLA2 (DNA polymerase alpha 2, accessory subunit)
- PRIM2 (DNA primase subunit 2)
- RFC4 (replication factor C subunit 4)
- RFC3 (replication factor C subunit 3)

Gene set: Leading Strand Synthesis
Link: http://www.reactome.org/PathwayBrowser/#/R-HSA-69109
